Organism: Mus musculus
Source: Enrichr library miRTarBase 2017
Set type: experimentally supported targets of a microRNA
Resource: http://mirtarbase.mbc.nctu.edu.tw/

Genes (33):
- Adam9 (ADAM metallopeptidase domain 9)
- Ankrd17 (ankyrin repeat domain 17)
- Bcl2l11 (BCL2 like 11)
- Boc (BOC cell adhesion associated, oncogene regulated)
- Cecr2 (CECR2, histone acetyl-lysine reader)
- Col24a1 (collagen, type XXIV, alpha 1)
- Crebrf (CREB3 regulatory factor)
- Csgalnact2 (chondroitin sulfate N-acetylgalactosaminyltransferase 2)
- Ctdspl2 (CTD small phosphatase like 2)
- Cxadr (coxsackie virus and adenovirus receptor)
- Dck (deoxycytidine kinase)
- Elfn1 (leucine rich repeat and fibronectin type III, extracellular 1)
- Ereg (epiregulin)
- Gfra2 (glial cell line derived neurotrophic factor family receptor alpha 2)
- Gpkow (G patch domain and KOW motifs)
- Hnrnpul2 (heterogeneous nuclear ribonucleoprotein U-like 2)
- Ifi44 (interferon-induced protein 44)
- Il17ra (interleukin 17 receptor A)
- Itga4 (integrin alpha 4)
- Lekr1 (leucine, glutamate and lysine rich 1)
- Map2k7 (mitogen-activated protein kinase kinase 7)
- Mplkip (M-phase specific PLK1 intereacting protein)
- Tec (tec protein tyrosine kinase)
- Pcdh20 (protocadherin 20)
- Plaur (plasminogen activator, urokinase receptor)
- Rbm28 (RNA binding motif protein 28)
- Sash1 (SAM and SH3 domain containing 1)
- Slc35a3 (solute carrier family 35 (UDP-N-acetylglucosamine (UDP-GlcNAc) transporter), member 3)
- Tent5a (terminal nucleotidyltransferase 5A)
- Tiprl (TIP41, TOR signalling pathway regulator-like (S. cerevisiae))
- TNFRSF10A
- Zeb2 (zinc finger E-box binding homeobox 2)
- Zfp609 (zinc finger protein 609)

Set: mmu-miR-338-5p
